Sneddon syndrome
Xenopus laevis, Alliance of Genome Resources disease annotations

An artery disease that is characterized by onset of livedo reticularis in the second decade and onset of cerebrovascular disease in early adulthood and that has material basis in compound heterozygous mutation in the CECR1 gene (ADA2) on chromosome 22q11.

Identifier: DOID:13096
Synonyms: Ehrmann-Sneddon syndrome; idiopathic livedo reticularis with systemic involvement; livedo racemosa-cerebrovascular accident syndrome; livedo reticularis and cerebrovascular accidents; livedo reticularis, systemic involvement; SNDNS
Parent terms: is a artery disease; is a syndrome; is a cerebrovascular disease; is a vascular skin disease
Evidence codes: IEA electronic annotation

Associated genes (2):
- ada2.L (adenosine deaminase 2 L homeolog): implicated via orthology, IEA based on ADA2 (Hsa)
- ada2.S (adenosine deaminase 2 S homeolog): implicated via orthology, IEA based on ADA2 (Hsa)
